# P53 pathway feedback loops 1

Organism: Homo sapiens
Source: PANTHER Pathway, Enrichment Map gene sets

Genes (6):
TP63, TP53, TP73, MDM4, MDM2, COP1

Identifier: P04392
